Relations of Homo sapiens PCCA in curated interaction databases, through Pathway Commons

PCCA interacts with ACACA (BioGRID) [PMID 24981860]; ACSM5 (IntAct/BioGRID) [PMID 28514442, 33961781]; AGR2 (BioGRID) [PMID 30575818]; AIDA (BioGRID) [PMID 35831314]; AK4 (BioGRID) [PMID 33961781]; AQP12B (BioGRID) [PMID 33961781]; ARF4 (BioGRID) [PMID 35844135]; ARF5 (BioGRID) [PMID 35844135]; ARL1 (BioGRID) [PMID 35844135]; ARL10 (BioGRID) [PMID 35844135]; ARL3 (BioGRID) [PMID 35844135]; ARL4D (BioGRID) [PMID 35844135]; ARL5A (BioGRID) [PMID 35844135]; ARL5B (BioGRID) [PMID 35844135]; ATF2 (BIND) [PMID 15546613]; BAG2 (IntAct) [PMID 18457437]; BICD1 (BioGRID) [PMID 28718761]; C20orf96 (BioGRID) [PMID 33961781]; CCNF (BioGRID) [PMID 33729478, 36114006]; CEBPB (BIND) [PMID 16054042]; CEBPG (BIND) [PMID 16054042]; CFTR (IntAct) [PMID 36012204]; COL6A1 (BioGRID) [PMID 35831314]; DCAF15 (BioGRID) [PMID 31452512]; DCAF4 (BioGRID) [PMID 37689310].
PCCA interacts with DCTN4 (BioGRID) [PMID 28718761]; DET1 (BioGRID) [PMID 37689310]; DIAPH2 (BioGRID) [PMID 35831314]; DYNLT1 (BioGRID) [PMID 28718761]; DYRK2 (IntAct) [PMID 32707033]; E2F1 (BIND) [PMID 11799067]; E2F4 (BIND) [PMID 11799067, 15525513, 15782160]; ERRFI1 (BioGRID) [PMID 20351267]; FAHD1 (BioGRID) [PMID 33961781]; FAM81A (BioGRID) [PMID 33961781]; FBXW5 (BioGRID) [PMID 37689310]; FHIP1A (IntAct) [PMID 34882091]; FHIP2A (IntAct) [PMID 34882091]; FMR1 (IntAct) [PMID 31413325]; FPR1 (BioGRID) [PMID 33961781]; GATA4 (IntAct/BioGRID) [PMID 35140242]; GCAT (BioGRID) [PMID 33961781]; GGA1 (BioGRID) [PMID 35831314]; H4C1 (BioGRID) [PMID 30804502]; H4C11 (BioGRID) [PMID 30804502]; H4C12 (BioGRID) [PMID 30804502]; H4C13 (BioGRID) [PMID 30804502]; H4C14 (BioGRID) [PMID 30804502]; H4C15 (BioGRID) [PMID 30804502]; H4C16 (BioGRID) [PMID 30804502].
PCCA interacts with H4C2 (BioGRID) [PMID 30804502]; H4C3 (BioGRID) [PMID 30804502]; H4C4 (BioGRID) [PMID 30804502]; H4C5 (BioGRID) [PMID 30804502]; H4C6 (BioGRID) [PMID 30804502]; H4C8 (BioGRID) [PMID 30804502]; H4C9 (BioGRID) [PMID 30804502]; HDAC1 (BioGRID) [PMID 34709266]; HDHD3 (BioGRID) [PMID 33961781]; HNRNPH1 (BioGRID) [PMID 26760575]; HNRNPL (BioGRID) [PMID 28611215]; HOOK1 (BioGRID) [PMID 28718761]; HOOK3 (BioGRID) [PMID 28718761]; HSPA1A (BioGRID) [PMID 32687490]; HSPA1B (BioGRID) [PMID 32687490]; HSPA7 (BioGRID) [PMID 32687490]; HSPA8 (BioGRID) [PMID 32687490]; HUWE1 (BioGRID) [PMID 25147182]; ICMT (IntAct/BioGRID) [PMID 28514442, 33961781]; IFIT1 (IntAct/BioGRID) [PMID 21642987]; IP6K3 (IntAct/BioGRID) [PMID 26496610]; ISX (IntAct/BioGRID) [PMID 35140242]; JUN (BIND) [PMID 15546613]; KBTBD4 (BioGRID) [PMID 33417871]; KCNK3 (IntAct) [PMID 36012204].
PCCA interacts with KDM1A (BioGRID) [PMID 34709266]; LAMP3 (IntAct/BioGRID) [PMID 28514442, 33961781]; LGALS3 (BioGRID) [PMID 24755837]; LGALS9 (BioGRID) [PMID 31995728]; LTN1 (BioGRID) [PMID 29540532]; MALAT1 (BioGRID) [PMID 28973437]; MALSU1 (BioGRID) [PMID 33961781]; MCC (IntAct/BioGRID) [PMID 32296183]; MCCC1 (BioGRID) [PMID 24981860]; MCCC2 (BioGRID) [PMID 24981860]; MRM2 (BioGRID) [PMID 33961781]; MRPL27 (BioGRID) [PMID 33961781]; MRPS24 (BioGRID) [PMID 33961781]; MTG2 (BioGRID) [PMID 33961781]; MYC (BIND/BioGRID) [PMID 15944709, 36424410]; NAA38 (BioGRID) [PMID 33961781]; NAA40 (BioGRID) [PMID 33916271]; NDN (BioGRID) [PMID 32529326]; NDUFS7 (BioGRID) [PMID 33961781]; NFKB1 (IntAct) [PMID 25609649]; NIPSNAP3A (BioGRID) [PMID 33961781]; NLRP7 (BioGRID) [PMID 33838681]; NR2C2 (BioGRID) [PMID 30463901]; NRF1 (BIND) [PMID 15525513]; NTAQ1 (IntAct/BioGRID) [PMID 28514442].
PCCA interacts with OR52B2 (BioGRID) [PMID 33961781]; PAF1 (IntAct/BioGRID) [PMID 24981860]; PARP2 (IntAct) [PMID 21812934]; PC (BioGRID) [PMID 24981860]; PCCB (IntAct/DIP/BioGRID/HPRD) [PMID 11749052, 20725044, 24981860, 26344197, 28514442, 33961781]; PCDH7 (BioGRID) [PMID 36762613]; PER2 (BioGRID) [PMID 35122331]; PHF21A (BioGRID) [PMID 34709266]; PIGR (BioGRID) [PMID 34638806]; PJA1 (BioGRID) [PMID 21461837]; PLD2 (BioGRID) [PMID 35007762]; PLD5 (BioGRID) [PMID 35007762]; PML (BioGRID) [PMID 34795231]; PNPLA4 (BioGRID) [PMID 33961781]; POLR2A (BIND) [PMID 15899964]; PPP2R2B (IntAct) [PMID 19156129]; PRKN (BioGRID) [PMID 24244333, 35509820]; PSME2 (BioGRID) [PMID 35831314]; PTEN (BioGRID) [PMID 21532586]; RARS2 (IntAct/BioGRID) [PMID 26186194, 28514442]; RBL2 (BIND) [PMID 15525513]; RBX1 (BioGRID) [PMID 30349055]; RCOR1 (BioGRID) [PMID 34709266]; RIGI (BioGRID) [PMID 32513696]; RIPK3 (BioGRID) [PMID 33961781].
PCCA interacts with RUFY1 (BioGRID) [PMID 36282215]; SAR1A (BioGRID) [PMID 35844135]; SAR1B (BioGRID) [PMID 35844135]; SGK1 (BioGRID) [PMID 26186194]; SIRT4 (IntAct) [PMID 25525879]; SMC5 (IntAct) [PMID 36373674]; SP100 (BioGRID) [PMID 31753913]; TAF1 (BIND) [PMID 15899964]; TAFAZZIN (BioGRID) [PMID 33961781]; TBC1D25 (BioGRID) [PMID 33961781]; THBS3 (BioGRID) [PMID 26186194]; THG1L (BioGRID) [PMID 35831314]; TP53 (BioGRID) [PMID 31152661]; TRIM14 (BioGRID) [PMID 29053956]; TRIM23 (BioGRID) [PMID 35844135]; TRIM43 (BioGRID) [PMID 33961781]; TRIM67 (BioGRID) [PMID 36215168]; TTC1 (IntAct/BioGRID) [PMID 28514442, 33961781]; UBC (BioGRID) [PMID 27182664]; UBE2N (BioGRID) [PMID 18678647]; UQCRFS1 (BioGRID) [PMID 33961781]; USP53 (BioGRID) [PMID 35654790]; VSX1 (IntAct/BioGRID) [PMID 35140242]; WDTC1 (BioGRID) [PMID 37689310]; YARS2 (BioGRID) [PMID 33961781].
PCCA interacts with YBEY (IntAct/BioGRID) [PMID 28514442]; ZNF746 (BioGRID) [PMID 25315684]; ZRANB1 (BioGRID) [PMID 35944360].
PCCA is affected by biotinate (IntAct) [PMID 6765947, 14681455, 20725044, 29033250]; magnesium(2+) (IntAct) [PMID 6765947, 14681455, 20725044, 29033250].
PCCA is in a complex with PCCB (IntAct/CORUM) [PMID 6765947, 14681455, 20725044, 29033250].